DisGeNET
Organism: Homo sapiens
Source: Enrichr
Each entry lists genes associated with a disease.

## Macropsia
Genes: TSEN34, ATXN7, TTPA, CLN6, TSEN2, TSEN54

## Macrovesicular hepatic steatosis
Genes: TRMU, CPT2, VPS33A, MPV17, CYP7A1

## Macular Degeneration, Age-Related, 1
Genes: CFHR1, CFHR3, CRYBA1, PLEKHA1, APOE, HMCN1, VLDLR

## Macular Holes
Genes: TGFB2, RBP3, FAS, HLA-A, PVR, TNFSF10, VEGFA

## Maculopapular eruption
Genes: SYT2, CFHR4, COTL1, LINC00558, EPHB1, HDAC9, CRAMP1

## Madelung Deformity
Genes: EXT2, NIN, GNAS, GDF5, SHOX, LBX1, EXT1

## Magnesium measurement
Genes: MUC1, LINC00431, LUZP2, MECOM, SHROOM3, PIGH, TRPM6, TRIM46

## Majeed syndrome
Genes: IL1A, IL1B, PSTPIP2, SH3BP2, PTPN11, NOD2, TNF, LPIN2

## Maladaptive behavior associated with physical illness
Genes: EGLN1, DOK7, CNBP, REN, MMP9, KLF4, MIR499A, THBS4

## Malar prominence
Genes: CTDP1, LAS1L, HBB, XRCC4, NBN, NSMCE2, HDAC8

## Malattia Leventinese
Genes: EFEMP1, ECM1, EFEMP2, CFI, CFH, TIMP3

## Male Germ Cell Tumor
Genes: KIT, FAS, BCL10, DICER1, TP53

## Male sterility due to Y-chromosome deletions
Genes: RBMY1A1, DDX3Y, USP9Y, DAZ4, DAZ3, DAZ2, DAZ1, TSPY1

## Malformation of cranial vault shape
Genes: NRAS, PEX19, SPECC1L, HRAS, KRAS

## Malformation of cranium shape
Genes: NRAS, PEX19, SPECC1L, HRAS, KRAS

## Malformation of head shape
Genes: NRAS, PEX19, SPECC1L, HRAS, KRAS

## Malformation of skull shape
Genes: FTO, MASP1, TWIST1, RSPRY1, FGFR2

## Malformation of the nose
Genes: SHH, HGD, SPR, LRP4, SOST

## Malignant Cystosarcoma Phyllodes
Genes: MED12, KIT, KMT2D, FLNA, RARA, SETD2

## Malignant epithelioma
Genes: IFNA13, EPCAM, RAP2B, SCD, HPGD, IFNA1, MMP2, GPNMB

## Malignant melanoma of conjunctiva
Genes: NRAS, TERT, MAPK1, BRAF, EPHB2

## Malignant myoepithelioma
Genes: NR4A3, CENPF, SMARCB1, APC, EWSR1, ZNF444

## Malignant neoplasm of appendix
Genes: GNAS, KDR, BRCA1, KRAS, VEGFA, MDM2

## Malignant neoplasm of border of tongue
Genes: CDKN2A, CDKN2B, FOS, BCL2, AGER, JUNB, TP53

## Malignant neoplasm of cecum
Genes: CCND1, CTNNB1, KRAS, KRT20, TP53

## Malignant neoplasm of dorsal surface of tongue
Genes: CDKN2A, CDKN2B, FOS, BCL2, AGER, JUNB, TP53

## Malignant neoplasm of duodenum
Genes: MDK, APC, MLH1, ERBB2, MSH2, GRPR, PMS2, MAPK14

## Malignant neoplasm of lower lobe, bronchus or lung
Genes: FGF9, KRAS, XPC, FOXM1, ROBO1

## Malignant neoplasm of middle lobe, bronchus or lung
Genes: FGF9, KRAS, XPC, FOXM1, ROBO1

## Malignant neoplasm of muscle
Genes: CCN3, SIX1, TNF, ZBTB5, IGF1R, PAX3

## Malignant neoplasm of other parts of bronchus or lung
Genes: FGF9, KRAS, XPC, FOXM1, ROBO1

## Malignant neoplasm of thymus
Genes: CD274, PDGFRA, FLT4, HIF1A, TP53

## Malignant neoplasm of upper lobe, bronchus or lung
Genes: FGF9, KRAS, XPC, FOXM1, ROBO1

## Malignant neoplasm of ventral surface of tongue
Genes: CDKN2A, CDKN2B, FOS, BCL2, AGER, JUNB, TP53

## Malignant neuroendocrine tumor
Genes: SST, KIF5B, SGSM3, SDHB, VCL

## Malignant tumor of base of tongue
Genes: CDKN2A, CDKN2B, FOS, BCL2, AGER, JUNB, TP53

## Malignant tumor of extrahepatic bile duct
Genes: ERCC1, APC, MSLN, F2RL1, TP53, HK2, PTGS2

## Malignant tumor of junctional zone of tongue
Genes: CDKN2A, CDKN2B, FOS, BCL2, AGER, JUNB, TP53

## Malrotation of kidney
Genes: FIBP, SERPINA4, EYA1, SALL4, ANOS1, SIX1, STRA6

## Malrotation of small bowel
Genes: LETM1, CPLX1, CTBP1, NSD2, FGFRL1, WNT4

